Disease: congenital myopathy 19
Species: Caenorhabditis elegans
Database: Alliance of Genome Resources disease annotations
Description: A congenital myopathy that is characterized by infantile-onset of progressive muscle weakness and atrophy associated with scoliosis, variably impaired walking, and dysmorphic facial features and that has material basis in homozygous mutation in the PAX7 gene on chromosome 1p36.
Identifier: DOID:0081351
Synonyms: CMYO19; CMYP19; MYOSCO; Progressive Congenital Myopathy with Scoliosis
Parent terms: is a autosomal recessive disease; is a scoliosis; is a congenital myopathy
Evidence codes: IEA electronic annotation

Associated genes (1):
- pax-3 (Paired box protein 3 homolog): implicated via orthology, IEA based on PAX7 (Hsa)
